Organism: Homo sapiens
Source: Harmonizome dataset GeneRIF Biological Term Annotations
Set type: biological term
Association: gene-biological term associations from literature-supported statements describing functions of genes
Measurement: association by literature curation

Genes (49):
ITGAV PHB1 ADIPOR1 SORBS2 KNG1 TACR1 ESR2 PRKACA COL1A1 RELA PROC ITGB3 MMP1 BCL2 TNFRSF11A GRM5 TNFSF11 YAP1 MMP13 PLCB2 SP3 PLK2 PDPN ADIPOR2 TNFRSF11B
IRAK4 SLC1A3 SP1 TNF EIF2AK2 VDR CASP8 SLC2A1 TIMP1 MMP3 TRPV4 BGLAP CCNA2 PDGFA BMP2 IGF1 FN1 CASP3 CHKA TNC ESR1 IL6 MAPK14 MMP2

Gene list: mg63
